Regulator: E2F3 (E2F transcription factor 3)
Species: Homo sapiens
Database: RegNetwork

Targets (965):
AARSD1, ABHD10, ACBD6, ACTL10, ACTMAP, ADAMTS19, ADCY1, ADCY10, ADM, ADRM1, AFG2B, AGBL5, AHDC1, AIF1L, AKAP13, ALDOA, ALKBH5, ALOXE3, AMIGO1, AMIGO3, AMPD2, ANAPC15, ANKRD13D, ANO8, ANTKMT,
AP1S1, AP4M1, APBB2, APIP, APOM, APPL1, ARF3, ARF5, ARHGAP1, ARHGAP11A, ARHGAP36, ARHGAP6, ARHGEF9, ARID1A, ARL6IP6, ARMC5, ARRDC3, ARSJ, ASTN1, ATAD1, ATF5, ATF7, ATL3, ATP10A, ATP2C2,
ATP5PB, ATP5PF, ATP8B5P, ATPAF1, AURKA, B3GALT6, B4GALT1, BABAM2, BACH1, BAHCC1, BAP1, BARX1, BCL6B, BECN1, BHLHE23, BMP15, BMPR1B, BRD2, BRD7, BROX, BRPF1, BRPF3, BRSK2, BSPRY, BTBD10,
C17orf67, C2CD2L, C2CD4C, C4orf33, C6orf52, CA2, CACHD1, CADPS, CAMK2A, CAMK2B, CAMK2N2, CAP1, CAPRIN1, CARMIL2, CASC15, CASP8AP2, CATSPERD, CBFA2T2, CBLB, CBX1, CBX3, CBX5, CBX6, CBX8, CCDC12,
CCDC121, CCDC59, CCDC85C, CCNA1, CCNA2, CCNB1, CCNE1, CCNE2, CCNT1, CCNT2, CCT3, CCT6B, CD151, CDC25A, CDC42BPA, CDC45, CDC6, CDCA7, CDH16, CDH2, CDK1, CDK2, CDK3, CDK5R1, CDKN1A,
CDKN1B, CDX4, CELF4, CENPM, CES4A, CFAP57, CFL1, CHCHD7, CHMP2A, CHMP4A, CHRD, CHRDL1, CHRM4, CHST11, CHST14, CIDECP1, CIMAP1B, CLIC1, CLK2, CLK3, CLPX, CLTA, CNBP, CNNM1, CNNM3,
CNOT10, CNOT6L, CNOT9, COG8, COLGALT1, COPS6, CPNE5, CRABP1, CRADD, CRAMP1, CREG1, CREG2, CRELD2, CRIM1-DT, CSDE1, CSNK2B, CSRNP1, CSRP2, CSTF2T, CTCF, CTDNEP1, CTDSP1, CTDSPL, CTNNB1, CUX1,
CYP19A1, CYP2R1, DACT2, DAXX, DCTN3, DCTPP1, DDX21, DDX42, DEK, DENR, DHRS3, DHX30, DHX40, DHX9, DIAPH1, DIDO1, DLEU1, DLG3, DLL4, DMC1, DNAH6, DNAJB14, DNAJC11, DNAJC9-AS1, DNMT1,
DOCK9, DTL, DUOXA2, DUSP29, DUSP4, DYRK1A, DZIP1L, E2F1, E2F3, ECEL1, ECPAS, EDEM3, EFCAB5, EFCAB7, EFNB1, EHBP1, EHD1, EIF4A1, EIF4A2, EIF5A, ELAVL4, EMC3, EMC6, EML2-AS1, EML6,
EN2, ENDOD1, ENKD1, EPHB3, EPM2AIP1, EPO, EPS15L1, ERBIN, ERF, ERH, ERI3, ERICD, ESYT1, ETF1, ETS1, EXT1, FABP5P3, FAM76B, FANCD2OS, FANCF, FANCG, FARS2, FBLN1, FBRSL1, FBXO2,
FBXO9, FBXW4, FCHSD1, FECH, FEZF1, FHOD1, FOXL3-OT1, FOXRED1, FPGT, FPGT-TNNI3K, FUS, FUT2BP, FZD9, GAD1, GAL3ST4, GALNT11, GALR2, GAMT, GAPDH, GARRE1, GATA1, GATA3-AS1, GBX2, GCH1, GDE1,
GEN1, GGA1, GGPS1, GHRH, GIN1, GINS1, GLB1L2, GLCE, GLI2, GLRA3, GLUD1, GLYR1, GMNN, GMPPB, GNAO1-AS1, GNB3, GNB5, GON4L, GPAA1, GPR158, GPR19, GPRC5B, GRIN3A, GRM7, GRWD1,
GTF3C2, GTPBP1, H2AC11, H2AC12, H2AC13, H2AX, H2AZ1, H2BC11, H2BC17, H2BC3, H2BC4, H3-3A, H3C10, H3P6, HAMP, HAPSTR1, HAT1, HAUS8, HCFC1, HCN3, HCN4, HDAC8, HES7, HIRA, HMGA1,
HMGB2, HNRNPA0, HNRNPD, HNRNPDL, HNRNPUL1, HORMAD1, HOTTIP, HOXA-AS3, HOXA10, HOXB7, HOXB9, HOXC10, HOXC12, HS3ST3B1, HS6ST1, HS6ST3, HTR7, HUS1B, IDH3G, IER5L, IFT43, IGF1R, IGF2, IGF2BP1, IGF2R,
IGFBP3, IL1RAPL1, IL4I1, ILF3-DT, ING2, INSM1, IPO11, IPO4, IRX5, ITGA3, ITGB1BP2, ITPR1, JUN-DT, KANSL1, KANSL3, KCNA3, KCNA7, KCNC1, KCND2, KCNQ3, KCNQ4, KCNRG, KCNS2, KDM6A, KIAA0825,
KIAA1143, KIRREL1, KLF9, KLHDC1, KLHDC3, KLHL35, KMT5A, KRT19, LACTB2-AS1, LAMTOR1, LATS2, LGI2, LHX2, LHX3, LIN28B, LIN37, LIN52, LIN54, LIN7A, LINC00114, LINC00466, LINC00473, LINC00602, LINC00629, LINC00933,
LINC00938, LINC01116, LINC01124, LINC01126, LINC01619, LMAN2, LMNA, LOC100132215, LOC100133315, LOC150776, LOC283856, LOC285074, LOC728392, LPAR2, LPL, LRCH3, LRRC36, LRRC4, LRRC4C, LRRFIP1, LRTOMT, LSG1, LTBP4, LTN1, LURAP1L,
MACIR, MAFA, MAMSTR, MAP3K5, MAP3K7, MAP7D1, MAPK8, MAPK8IP3, MAPT, MAPT-IT1, MBD2, MBNL1, MCF2L, MCFD2, MCIDAS, MCM10, MCM3, MCM4, MCM5, MCM6, MCM7, MCMBP, MDGA1, MEIS1-AS3, MELK,
MEPCE, METTL15, METTL3, MGC12916, MIMT1, MIR1227, MIR124-2HG, MIR1244-1, MIR1244-2, MIR1244-3, MIR1247, MIR1248, MIR1282, MIR129-2, MIR1306, MIR130A, MIR17, MIR17HG, MIR18A, MIR1914, MIR1915, MIR1915HG, MIR196A2, MIR196B, MIR19A,
MIR19B1, MIR20A, MIR218-1, MIR26B, MIR3143, MIR3615, MIR3618, MIR378D2, MIR3917, MIR4738, MIR4751, MIR4781, MIR618, MIR636, MIR9-2HG, MIR92A1, MIR935, MIRLET7I, MIS12, MORC4, MORF4L1, MPPED2, MRFAP1, MRPL24, MRPL49,
MRTO4, MSH3, MSH6, MUM1, MXD3, MYBL2, MYCN, MYCNOS, MYL3, MYOZ3, MZB1, MZT1, N4BP2L1, NAA50, NALF1, NASP, NBEAL2, NCBP2, NDC1, NDUFC1, NECTIN1, NECTIN3-AS1, NELL2, NES, NETO1,
NFATC2IP, NFATC4, NFIL3, NFYC-AS1, NHERF1, NHLRC2, NINL, NIPBL, NKD2, NKX2-4, NKX6-2, NLGN2, NLGN3, NMT2, NOG, NOL4L, NOLC1, NOTCH2, NOTCH2NLA, NPAS3, NPR3, NPY1R, NR2C2AP, NR2F1, NR6A1,
NRGN, NRK, NSD3, NSF, NSFL1C, NSFP1, NTRK3, NUP153, NUP155, NUP62, NXT2, OARD1, OGFOD2, OPRM1, OR2C1, ORC2, OTUD7B, OTX1, OTX2, OVOL2, OXR1, P2RX3, PABIR2, PABPC1, PAGR1,
PAK6-AS1, PAN2, PANK2, PARD3, PARD6B, PATL1, PAX6, PCDH18, PCDH7, PCDHB10, PCDHGA9, PCDHGC3, PCNA, PCNA-AS1, PCSK1, PCSK2, PDCD7, PDE4B, PDGFA, PEG3, PEX12, PGAP1, PHC1, PHF5A, PHKB,
PHOX2A, PHOX2B, PHYHIPL, PIGF, PIGN, PIGV, PIM1, PIMREG, PIP4K2B, PKMYT1, PLA2G15, PLAU, PLAUR, PLCL2, PLEKHH3, PLEKHJ1, PLK1, POLA2, POLD2, POLD3, POLR1G, POLR2M, POLR3GL, POU4F1, PPCS,
PPIE, PPIG, PPM1D, PPP1R12B, PPP1R7, PPP1R9B, PPP3CA, PPP6R3, PPRC1, PRDM6, PRDM8, PRKCE, PRLHR, PROB1, PRODH, PRORP, PROX1, PRPF38A, PRPS2, PRR12, PRR14L, PRR36, PRRC2C, PRRG3, PRRT2,
PTBP3, PTH2, PTMA, PTPN14, PTPRB, PTPRK, PTPRZ1, PXMP2, RAB11B, RAB11FIP3, RAB11FIP5, RAB3GAP1, RABEP1, RABL6, RAD23A, RAD51, RAI1, RANBP1, RASAL2, RASGRP3, RASSF4, RB1, RBL1, RBM12B-AS1, RBM22,
RBM26-AS1, RBM28, RBPMS-AS1, RCOR2, REEP1, REL-DT, RET, RGMA, RHCE, RHD, RHOBTB1, RHOC, RIMS2, RIPOR1, RNF168, RNF227, RPA2, RPL15, RPL29, RPL36AL, RPS20, RPS6, RSBN1, RSBN1L, RSRC2,
RTBDN, RTKN, RTN4R, RUFY4, RUMY1, RUMY2, RUMY4, RUNDC1, RUSC1, RYBP, SALL1, SAP30, SAP30BP, SAP30L, SAYSD1, SCAI, SCARNA11, SCN8A, SCRT2, SCUBE3, SCX, SCYL3, SDC1, SEBOX, SEH1L,
SEMA6D, SENP1, SEPTIN8, SERPINE1, SESN1, SETD1B, SETD2, SEZ6, SEZ6L2, SFT2D3, SGCZ, SHB, SHROOM4, SIK2, SIM2, SIVA1, SIX5, SLC10A7, SLC12A2, SLC16A2, SLC16A6, SLC1A5, SLC20A1, SLC22A23, SLC25A20,
SLC25A31, SLC25A32, SLC30A1, SLC35A3, SLC39A14, SLC41A1, SLC4A2, SLC6A2, SLC6A4, SLITRK1, SMARCE1, SMC3, SMC4, SMCHD1, SMG6, SMIM32, SMIM5, SMS, SNAR-F, SNORA29, SNORA37, SNORA4, SNORA48, SNORA63, SNORA67,
SNORA81, SNORD10, SNORD12, SNORD12B, SNORD12C, SNORD2, SNORD54, SNTA1, SNX19P2, SORCS2, SORL1, SOX15, SOX3, SOX4, SOX9, SP1, SP3, SP6, SP8, SPACDR, SPCS3, SPHK1, SPMIP1, SPOCK3, SPRY2,
SPSB1, SRCAP, SRP68, SRRM1, SRSF1, SRSF2, SRSF7, SSBP3, SSBP4, ST7, ST7-OT4, STAG1, STAG2, STAT5B, STK35, STMN1, STOML2, STUM, STX5, SUGP1, SULT4A1, SUMO2, SUMO3, SUV39H1, SUZ12,
SV2B, SV2C, SYNE1, SYNGR3, SYP, TACC3, TACR3, TADA3, TAF7, TAFA4, TAP1, TAS2R38, TASOR, TBX19, TCEAL5, TCEANC2, TCF4, TCP1, TENT4A, TEPSIN, TERF2IP, TEX9, TFAP4, TFDP1, TFDP2,
TFE3, TGFBR1, THAP4, THEM6, TJP3, TLE3, TLL1, TLL2, TMEM108, TMEM132E, TMEM132E-DT, TMEM143, TMEM179B, TMEM187, TMEM200B, TMEM245, TMEM256, TMEM256-PLSCR3, TMEM53, TMEM60, TMEM80, TMEM92, TMPO, TMX2, TMX2-CTNND1,
TNXB, TOMM40, TP53I13, TP73, TPBGL, TPT1-AS1, TRA2B, TRADD, TRAF3, TRAPPC11, TRAPPC9, TRIM37, TRIM39, TRIM39-RPP21, TRIP10, TRIP12, TRMT13, TRMT6, TSC22D1-AS1, TSPAN7, TTI1, TUBB, TUFT1, TUG1, TXNDC11,
TYMP, TYRO3, UBC, UBE2D3, UBE2M, UBE2S, UBR7, UCK1, UHRF1, UNCX, UNG, USP2, USP44, USP49, UTP4, UXS1, UXT-AS1, VAC14, VAMP3, VAT1, VEGFA, WBP2NL, WDR62, WNK1, WNT5A,
WNT9A, WRAP73, XIAP, XKR5, XKR7, XPO1, XPO7, XRCC1, XRCC6, YBX2, YTHDC1, YY1, ZACN, ZBTB22, ZBTB4, ZCCHC3, ZDHHC17, ZEB1, ZEB2-AS1, ZFAS1, ZFX, ZGRF1, ZIC4, ZIM2, ZMAT1,
ZNF180, ZNF280D, ZNF384, ZNF444, ZNF503-AS2, ZNF516, ZNF524, ZNF574, ZNF644, ZNF653, ZNF771, ZNF804A, ZNF830, ZRANB2-AS1, ZRANB3
